Set: temporal lobe
Species: Homo sapiens
Database: Harmonizome dataset TISSUES Text-mining Tissue Protein Expression Evidence Scores
Description: One of the two parietal lobes of the brain located behind the frontal lobe at the top of the brain. Parietal Lobe, Right - Damage to this area can cause visuo-spatial deficits (for example, the patient may have difficulty finding their way around new, or even familiar, places). Parietal Lobe, Left - Damage to this area may disrupt a patient's ability to understand spoken and/or written language. The parietal lobes contain the primary sensory cortex which controls sensation (touch, pressure). Behind the primary sensory cortex is a large association area that controls fine sensation (judgment of texture, weight, size, shape). (BRENDA Tissue and Enzyme Source Ontology, BTO_0001355)
Set type: tissue
Association: protein-tissue associations from automated text-mining of biomedical literature
Measurement: association by text-mining

Genes (1644):
BDNF FOS PVALB CA4 HTR1A GRIN2B CHAT GRIA1 ACHE DCX NGF CREB1 CRH GRIN2A CALB1 RBFOX3 SYP NR3C1 NPY CNR1 APP GRM5 CALB2 SST GFAP
MAPT CORT SLC6A4 MAP2 GAD2 CA1 CHRNA4 CASP3 APOE SYN1 GRM1 PSEN1 PDYN NPS RELN CAMK2G MEA1 GAD1 TH GRIA2 CCK POMC GABBR1 SOD2 CALM2
CALM1 CALM3 NR3C2 CA13 TAC1 CRHR1 DLG4 NTF3 GRM2 SLC17A7 NES OPRM1 GAL SLC1A2 ADORA1 AKT1 EIF4G2 CDK5 JUN ARC GRIK1 BCHE PENK BACE1 GAP43
GPHN IL1B BAX HOMER1 ESR1 SLC6A1 ADCY2 NTS NRGN GPX4 DRD2 NGFR AIF1 GPX1 GPX5 MGAM HSPA4 DNTT SLC32A1 FGF2 PHF1 HCN1 KARS1 FMR1 HTR3A
SMUG1 MAP4 GRIA4 SLC1A3 SLC17A6 PICK1 MARCHF7 CAT DISC1 TPH1 PRNP GSK3B SYT1 MAOA MAOB TRH CA3 ENO2 PPP1R9B INS GDF5 GRIA3 DBN1 MECP2 FOSB
MTOR ESR2 GRM7 PNOC CA14 NDUFB11 SDF4 DNAH8 OXTR NCAM1 GLUL PTGS2 TAP1 GRIN2C S100B GDNF NRG1 NTF4 SLC18A3 IGF1 EGR1 CAMK2A GRN SCN8A NLGN1
TACR1 FAAH HCRT LGI1 TBR1 AVP HPCA NSF MAP1B EIF2AK3 KCNQ2 CA12 COMT DBH HTR2C TARDBP GRIN2D AR GRM4 SRC KCNC1 TPH2 SCN1A TNF KCNA1
CRHR2 DNM2 ADCYAP1 SLC1A1 DPYSL2 GALR2 BSN C9orf72 DTNBP1 SV2A DECR1 IDE LEP RAB3A OXT MARCKS SNAP25 RTN4 NEUROD1 MAPK3 PYY MAPK8 MBP GSR FYN
SHANK3 CAMK2B RAC3 RAC1 PTPA OPRL1 ICAM5 HMOX1 HCN2 SHANK1 GRIN1 DLG3 SCN3A PEBP1 IL6 GJD2 VIP H3-7 GRIP1 SLC6A2 BCL2L1 CDC42 TSPO H3-3B H3-3A
KCNA2 GLB1 CAST NLGN2 EMX1 UCN DLG1 TNR ASIC1 ANK3 GALR1 MAP3K11 NPAS4 SLC30A3 RPIA NEFH ADA PSEN2 CAMK4 HDAC9 ABAT ERBB4 BCL2 MME HTT
KCNQ3 SRR DNM1 SYN3 AIFM1 KCNA4 SLC17A8 TECTA GRM8 AQP4 KCNMA1 TP53 SERPINA6 SEMA3A FKBP5 LEPR VGF RICTOR SYT4 PREP CALCA GHRL ACE PLAT CLU
STMN2 AHSG TRPV1 EPHB3 CCKBR SYN2 PDE4A SEMA6C NRCAM FEZF2 UBE3A CNOT2 GLS2 SNAP23 CPLX2 VAMP2 ACTB GLS EPHA4 ACTG1 GRIK2 P2RX7 GRIK4 RASGRF1 ADORA2A
PPP1R1B NOTCH1 ASCL1 ADAM10 YWHAQ TRPC5 NEFL PTPRZ1 CDH2 NGB PAFAH1B1 VLDLR NOS3 HSD11B2 GNRH1 WWC1 RBM10 GJA1 NT5E ITPR1 MAPK14 SNCB FUS PANX1 CTSB
DAD1 SYNPO CASP9 NOL3 NEUROD2 PSENEN LSAMP CNTF ALDH5A1 PTK7 GAPDH STX1A DSE TUBA1A INSR SIRT1 RYR1 PLA2G1B CHRM2 NTRK2 NEFM PARP1 DRD4 KIDINS220 PRL
ALB TJP1 HSPA8 STAU1 CHRM1 GRP FGF1 HSPA1A NFKBIZ OLIG2 SULT2A1 LRP8 RNASEH2A NCAN UCN3 NPSR1 MMP9 SNAP91 RLN3 ODC1 OPHN1 GPR162 RTN4R CAMKK2 COX5A
CA2 CPLX1 PER2 CARTPT IL1A XPNPEP1 HOMER2 NEUROG2 PAX6 SNAPIN KCNJ10 IL1R1 NLGN3 KCNC2 CHRNA7 SLC18A2 KCNN3 PTEN SHANK2 CACNA1C PNMT APOD HRH3 MGLL AGER
UNC13A CASP8 GRM3 DDIT3 GSTA4 IL1RN BCAN ADNP EPHB2 GSTA3 GSTA2 GPER1 PTPRD CTSD AMPH DHX9 LRPAP1 FGFR1 GSTA1 PSD SATB2 CSN1S1 STAT3 MRAP EGR3
RPS6KB1 SNCA LDLR NPBWR1 RIMS1 SCG2 SHH CARD17P CPEB1 PTPN12 SYNGAP1 CHMP2B EDA MC4R SSTR2 EPHA5 NRXN1 DES HCRTR1 AGPS AVPR1A NRN1 PLCB1 ST8SIA4 CPEB3
DNMT1 SLC8A1 STX1B CREBBP KCNC4 ELANE CTNND2 LRRTM2 SCN2A OPA1 PROX1 LRRC7 RGS4 NPY2R ITPR3 ARHGEF9 ADRA2A PCNA LIMK1 CCKAR LRRK2 PTPN11 NSG1 GUCY2C VSNL1
ADRA2C NPR1 DLX1 SGK1 SEMA3F RXFP3 KMO GNA15 FABP7 NPAS3 EFNB3 INCA1 NELL2 GNA11 CNTN2 NAA10 CHGB SSTR1 PTN EMX2 DRD1 VAPA BCL11B DDC PACSIN1
DMD NPTX2 LHX6 KCNAB1 PDE4D ADCY8 APLP2 CTSS APBB1 GPM6A CDH8 EFNA3 CNTNAP2 PPARG NTN1 GABRA1 DNM1L HSP90AA1 RACK1 EFNA5 SV2B SOX2 CNIH2 CLOCK SLC25A3
GABRA4 ZNF804A GALR3 SLC16A7 CPE GYPE MAPK1 DYRK1A IGF1R MAS1 PPP3CA CD68 APEH SP6 REST TGFB1 PTK2B WFS1 PHLPP1 L1CAM KIF17 NEXN NECTIN1 ADK SLC11A2
ITGAM PLK2 RGS2 CRMP1 PRKN CNP GLUD1 CX3CR1 CS FTH1 SLC8A2 CABIN1 SERPINE2 CBS GNAQ LHX5 ZHX2 GHSR UCN2 IRF6 PAK3 TSC2 GSX2 BCS1L AVPR1B
PGLYRP3 SLC4A10 ATF4 GABRD DAO CCL2 NLE1 HDAC2 PORCN NPW PDE10A CTTN APLP1 DPYSL4 INA WNT3A PPP3CC DSCAM NKX2-1 KCNJ11 HTR1F CREM HDC HES5 MAPK10
ADRA1D RPS6KA5 GRIN3A CYP46A1 NPTX1 AP1G1 PDE5A GABRA5 HSPA5 TRIM37 LRRTM1 BECN1 KCNK9 HSD11B1 DRD3 KCNA6 CASK SOCS2 TMEM106B CNTN6 OPRK1 NF1 TOMM40 FTL EIF4E
MFGE8 SLC12A5 CSTB PSMB4 DBI IARS1 NPY5R HRH1 SYNPR SPTBN4 SRPX2 SSTR4 STXBP1 CHST3 PPY RB1 PLXNB1 NOS1 CAMK1 SYNJ1 EN1 ST8SIA2 SLC30A1 FABP3 TARP
LHX2 KCNJ12 ARF6 EHMT1 SCGN IGF2 CACNA1B HTR4 RPS6KA1 FN1 TMEM11 UNC13B VCP TACR3 IMPA1 SPTAN1 FXR2 KCNJ9 ACTN2 TNC KALRN NDEL1 SLC17A5 NTRK3 SIRT2
SORL1 DPYSL3 FOXP2 CYP19A1 CRYAB AACS MAP6 DCTN1 RD3 PPP1CA SSTR3 TF GABRA2 ADRA1A EPOR HK1 EIF2S1 DNAAF4 KCNB2 TFRC GUK1 GRPR TMOD2 CHRFAM7A CD200
NCS1 SMPD1 DCLK1 DLX5 KCNJ3 GCG LHB EEF2 MDH1 IDO1 PICALM EGR4 SUCLG2 PTH2 TRPC4 KLK15 RPH3A CX3CL1 DDO KCNK10 HMOX2 HTR5A AFDN CXCL12 ANK1
ARHGAP32 SLC1A6 FOXG1 ALPP CALY THY1 CHGA SYT2 FOLH1 MYEF2 HIF1A TLR4 HPCAL1 ENO1 NTSR2 TRPC3 SV2C KCNK2 SLC2A8 SCN1B PCDH11X SLC7A11 OMG FOXO6 GPR88
OTX1 AADAT KCNQ5 ALPG ALPL TAT PTPN3 TNFRSF1A NCOA1 RND2 TMEM245 TTR NECAB1 OGG1 RND1 SORT1 PPP4C ARRB1 CALR NTSR1 ABCB1 NFE2L2 SORCS2 DAG1 LHX9
ADRA1B PDE4B SEPTIN5 ADAMTS2 PPP5C HAND2 NR4A1 DDN PSAP MT3 CDR1 SNCG MDH2 BAIAP2 CUX2 SNED1 ITPKA SRF TRPC6 RGS14 MYO5A KCNH3 PKM KCNJ2 DNMT3B
UCP2 RYR3 IL1RAPL1 IGKV1-17 ITM2B PDE2A CLSTN2 STIP1 WNT7A NPB DPYSL5 PRSS12 MAP1A ITGA2 NAPEPLD BCO1 PPIF UBC PPP1CC SH3GL2 KCNJ4 NAA50 PPFIA1 PPP2CA GIT1
FKBP4 HSPA1B NETO1 UBB C1QB NCSTN BCL2L11 JAKMIP1 G6PD CGA GCDH IAPP FKBP1A TYRO3 CASP6 TRPC1 SLC12A1 SERPINA2 PTGS1 PRKAR2B DLGAP2 ATP5F1B NR2E1 SLC5A7 STAR
HDAC6 FEZ1 ASIC2 STUB1 FGFR2 LRFN2 REM2 DOP1B RGS7 PPP3CB TIAM2 SLC4A8 DAP DCDC2 P2RX2 NFKBIA STARD6 HCN4 NRP2 ATG7 NOTCH3 TTBK1 JUND CABP1 HDAC5
MAPK9 MAG ATCAY DAOA KCNK4 TFAM MCHR1 EDN1 NOTCH4 PTH2R KNG1 GDA WDR4 XIAP RPS27A SHISA9 VEGFA CYLD KIF3A DGCR8 NAIP PLXNA3 PCDH17 KIF1A PPP1CB
NAPA NCKIPSD TXN DYNLT1 HDAC4 ABCC8 RHOQ WARS1 STMN1 LRFN3 PLG HSP90B1 GLP1R IRS1 EZR PTGDS PPP6C STAU2 CCND1 CKMT1B CACNA1A FASLG COA8 VAMP1 NDRG2
AGRP RAB5B SLC2A1 IL1RAP HTN3 CLEC3B TIAM1 PNPO ZBTB20 MMP2 CCDC88A CAV1 ABCA1 SEMA4D KCNJ8 HMGB1 GOT2 NFATC4 JAK2 PPP2CB STX3 DKK1 ATP2B1 CRHBP CLCN3
MAGI2 CLN8 STX8 NETO2 FEV PNMA2 ADRB1 ARHGAP18 PDXK NPFF KCNN1 CHRM4 CDK16 NRXN3 RTN3 RORA GJB6 PPEF1 VDAC1 PPFIA3 GHRH GABARAP ARF3 OGDH RAB8B
HTR3B NPTN GHR PID1 TRHDE PLEK PI4K2A FFAR1 TGS1 CST3 MARK2 RAB8A XBP1 HIP1 PADI2 TPM1 OXR1 P2RX4 PER1 ADORA3 NEUROD6 HAND1 PRKCI CC2D1A VPS35
DICER1 STARD13 SPTA1 PPP3R1 SEPTIN7 RDX LAP3 HRAS PFN2 MIR107 ARRB2 PCLO ELAVL3 FGF22 RAPGEF2 PGR FCSK ENTPD1 HDAC1 SMO PCDH11Y MCM2 CXCR4 CRBN PTPRF
CDC5L LPP ADRA2B PARD6A UBQLN2 KYNU CLTB RAB1B SAR1A KCNA5 H1-1 MNX1 DTNB ACP4 TUBB DEAF1 NMB ATP2B2 FKTN SOCS3 SORCS3 CHRNB2 PTCH1 SP4 TOR1A
NRTN KIAA0319 ALOX5 MIR137 NCDN NECAB3 TUBA1C VIM TRNAU1AP LATS1 CCL3 ARHGEF12 NPBWR2 EIF4EBP2 SLC9A5 RTN1 TLK2 PCDH8 GOT1 OCLN DTNA PRDX6 CLN3 SLC38A1 NPPA
ANXA5 FGF13 RPS6KA3 NR4A2 PRSS3 GPR6 MCF2 SYBU CRTC1 SEPTIN3 PDSS1 CAMK2N2 FGFR3 KHDRBS3 CALHM1 MFN1 TAMALIN EPB41L1 PKN1 KLF10 SP8 IL10 KCNH5 ASTN1 CASP2
NRP1 LY6H STXBP5L FURIN RAP2B ISL1 MSN ABHD6 CHRM3 PDE1A CDH9 NFASC IQSEC2 DNMT3A CNTFR RPS3 THOP1 MCM7 TCHH TNS1 SLC6A15 GDI1 TTC27 LIPC GPR85
ATP6V0C HPS1 TRAPPC4 RHOT1 DOCK7 DLD PFN1 UNC5A PAM STRN GSK3A ADAM17 VIPR1 EFNB2 TSNAX FOSL1 SDC2 HIVEP2 HNMT UBQLN1 PSMC6 PANX2 GRK2 LGALS1 ADCYAP1R1
KIF5C GLUD2 NISCH ELAVL2 PURA PRLH VDAC2 MDK HAP1 NEGR1 LGI3 EPN1 DHCR7 EFHC1 LGI2 KCNJ6 AGT PFKM EPHA7 CANX CNOT1 MYRF BIN1 QPRT RPS6
HLA-DOB OGT MRTFA KCNN2 UPF3B AKAP1 ADGRB1 MANF NOS2 CYP7B1 MEF2C ADGRB2 PRCC LGTN CACNA1H FARP2 FGF14 GNRHR CADPS2 RTN4RL1 B4GALNT1 TRPM7 KDM5C DLGAP1 CADM1
DVL1 EPO MAP2K1 WIPF3 HSPA9 ATXN3 ADRB2 PKIA PPIA CRYGD IFITM3 LARS1 SCTR PRDX1 CCND2 ACO2 SIM1 EIF4EBP1 ANXA7 GPR55 ADNP2 ADO TTC3 PLP1 LGALS4
IL2 TRIM3 ADGRL2 VASP HMGCR KCNAB2 TMEM50B PTGES DLL1 ARHGEF6 SUMO3 SYT3 RAC2 LRFN1 HTR2A SQSTM1 STRN4 MRI1 TXN2 CAV2 PHB1 LOX SEPTIN11 ASPA IL18
S100A6 QPCT DYNC1H1 NUMB ATG5 SLC6A11 TNFRSF19 ADAM23 KLHL2 GRIP2 NEO1 ICAM1 OR13H1 LRP5 CTNNA2 EFNA2 DHRS9 CD44 ECE2 KCNIP4 ADAM22 CACNB1 PRKG1 RRAS GLI3
PDE7A NOG CTNS LHX8 FCN3 MFN2 NTNG2 CP FDX1 UCHL1 BAG1 PLAAT5 RYR2 CDK4 MAP3K5 PCDH1 SLC24A1 WNT3 HEXA IFT25 TRPV4 TPI1 MADD NPC1 ENTPD3
EFNB1 SPAG9 SUMO2 SCRT1 PCSK1N ACD LMTK1 SNN SLC25A12 YWHAG GALP DAB1 PRRC1 WNT5A FLOT1 PRDX3 TUBB2A SLC4A4 NBPF1 PRDX2 SOX11 HNF4A WASL CELSR3 NFAT5
AKR7A2 VPREB1 MICAL1 EDNRB SIK1 XRCC6 MAP2K4 MAPK7 MC3R COX4I1 RAB17 ARHGAP35 GLTP ADCY1 KCTD8 AGO1 TACR2 MDM2 SOX1 RANBP3 CCR2 CCR5 TLL1 CUX1 UBE2K
SOD3 RAP1GAP ERVW-1 BLVRA ATF6 USP14 SCN10A CD59 TAGLN3 CSPG5 ATF2 SLC6A3 CSPG4 PRSS21 CDH4 NECAB2 GPR155 APAF1 BTNL2 GABRG2 CPNE6 SIRT5 CHN1 SOX5 PAK1
KLF9 LMO3 EIF2AK4 ATP11A DAGLA KIF2A CC2D1B RIPK4 GRK5 LGI4 GPR39 PLA2G6 CD200R1 MAP2K3 RET ADAM11 CCNG1 TSPOAP1 KHDRBS1 CLDN5 FZD9 EPS15 GSN NOTCH2NLA GAS7
DNAJB1 KCTD12 GADD45B HSPB3 RCOR1 KCNAB3 KIF13B CALCB NOTCH2 MYO6 KIF5B KLK8 MTR GJC1 ADAT3 CDH7 EPM2A FOXP1 MOBP RIPK1 DENR REN FBXO17 TIMP1 SEMG1
GPR61 CASR ENTPD5 RND3 SCN2B SYVN1 PKLR ENTPD2 NPEPPS DAGLB H4C3 H4C2 H4C1 H4C6 H4C5 H4C4 H4C12 H4C11 H4C9 H4C8 H4C15 H4C14 MMP3 SH3RF1 CXCL10
PTS MAPKAPK2 H4C13 H4C16 PCDH9 TRANK1 DIABLO HDAC3 FOXO1 EPHB1 DHCR24 ARX POU4F1 KCNMB2 WDR38 HNRNPA2B1 SEMA3C TSC1 BOC CTSA ENDOG CDKN1A APBA2 PMCH PCDH10
EPS8 RPL13A EGFR LENG8 ADGRL3 HGFAC BBC3 NXF5 MALRD1 SUOX NEXMIF SNORA29 ARHGAP1 USP46 EEA1 DYRK4 GLI1 ARL6IP5 MEF2D KYAT1 SLC10A4 VPS72 DLST CYFIP1 RBPJL
HBEGF GRB2 GJB1 CELF4 PCSK1 JAG1 PPP1R15A CACNA1G GPRIN1 MARK3 PINK1 KL TRAK2 APBA3 JUNB FAIM2 CSNK2A1 P2RX1 APOC1 CFD RHOB KIF13A MPPED1 GNPTAB VPS26C
PDE7B B3GAT1 AKAP11 NFIA DYNLL1 STXBP5 ATP2A3 CDH19 BANF1 PRICKLE2 CD4 FOSL2 TGOLN2 DOCK4 CPNE1 DPP6 SARM1 RAB3C KRIT1 DNM3 UNC80 TTC9B CPSF4 SARS1 FLNA
EFNA4 YY1AP1 SLC29A1 FZD1 SLC12A7 STIM1 DDX11 ITSN1 HSP90AB1 ATXN7 NPC2 EOMES MYLK WNT2 RIN1 KATNA1 PITPNA PNPLA6 SAT1 SYT7 NALCN UBE2S AP4M1 YWHAH CBR1
SGK3 UAP1 RCAN1 HSF1 SEZ6 FAT1 ALDOC SPAST FXYD6 GABRB2 SYCN DDAH1 PTMS GRIN3B EDNRA PTPRT PLAU NEUROG1 TLR2 NMUR2 ARHGAP4 VCX3A CYP2D6 GMFB EHHADH
SEPTIN6 TENT2 UBA52 AP4B1 ALS2 CYP4X1 MECOM CACNA1E KCTD18 AXL ELAVL4 RIC8A SLITRK1 N4BP3 COX10 AANAT MS4A6A GRID1 DOCK1 PCMT1 NHLRC1 CLK1 NPAS1 TUBA4A LRRC4
ERC1 ATP1A3 TUBG1 BOD1 ATAD1 FABP5 FSIP1 DPP10 PDPK1 SPIRE2 NTAN1 PPP1R12A PLD2 CAMK2D AAK1 IGSF9B RTN4RL2 SLC16A4 MVP
